primary ovarian insufficiency 11
Mus musculus, Alliance of Genome Resources disease annotations

A primary ovarian insufficiency that is characterized by secondary amenorrhea and hypergonadotropic ovarian insufficiency, with elevated serum follicle-stimulating hormone levels before age 40 years and that has material basis in heterozygous mutation in the ERCC6 gene on chromosome 10q11.

Identifier: DOID:0080868
Synonyms: POF11; premature ovarian failure 11
Parent terms: is a autosomal dominant disease; is a primary ovarian insufficiency
Evidence codes: IEA electronic annotation

Associated genes (1):
- Ercc6 (excision repair cross-complementing rodent repair deficiency, complementation group 6): implicated via orthology, IEA based on ERCC6 (Hsa)
